Gene set: MP_ABNORMAL_EAR_MORPHOLOGY
Species: Mus musculus
Database: MSigDB 2026.2.Mm, Mammalian Phenotype Ontology
Description: any structural anomaly of any of the structures involved in the ear or vestibular system
Exact source: MP:0002102

Members (475):
Cmah, Abca12, Tub, Ece1, Kcnq1, Gnas, Foxi1, Usp53, Bmper, Ldhb, Apoe, Sox10, Slc7a14, Tmprss3, Kcnma1, Hr, Chrna10, Bbs1, Nr2f1, Enpp1, Cobl, Clic5, Mpzl2, Man2b1, Klc2,
Strc, Hhat, Cdkn1b, Ncoa3, Adgrv1, Idua, Hmx1, Cert1, Tgfb2, Gabrb3, Rubie, Lmo4, Cdkn2d, Bloc1s5, Lmna, Tprn, Gjb6, Kl, Vangl1, Cldn14, Mmp14, Cacng2, Atg4b, Ikzf2, Muc5b,
Msx2, Slc19a2, Dscam, Hoxa5, Nabp2, Gnaq, Psph, Tbx15, Jag2, Hoxa1, Prrx1, Alg10, Kdf1, Actg1, Vps25, Kat6b, Sod1, Fbxo2, Shh, Gas1, Mks1, Ednrb, Ift56, Baiap2l2, Espn,
Bdnf, Gli2, Tmem43, Eng, H13, Pax8, Rpl38, Fgfr3, Hps1, Otos, Psap, Gli3, Edil3, Nog, Tubb4b, Gsdme, 4930453N24Rik, Pou3f4, Gabra5, Pou1f1, Slc12a2, Espnl, Otop1, Mgrn1, Ddr1,
Casp3, Slc17a8, Pbx1, Rest, Sfswap, Ror2, Gabrb2, Phex, Calca, Foxi3, Krt10, Nisch, Fas, Traf6, Clrn2, Ndst1, Nf1, Fgfr2, Pcdh15, Lmx1a, Oc90, Crmp1, Tgif1, Foxp3, Gsc,
Sptbn1, Rspo2, Lamc2, Ank, Whrn, Hmx3, Dlx6, Naglu, Ndp, Myo7a, Celsr1, Kcnq4, Ngfr, Ercc6, Ift140, Tectb, Tecta, Vangl2, Slc24a5, Dchs1, Tshr, Klhdc7b, Ap3b1, Stk32a, Tomt,
Ptch1, Ctsl, Irf6, Zic3, Eps8, Cdc14a, Edaradd, Lhfpl5, Foxc2, Ror1, Cisd2, Slc30a4, Foxh1, Myo15a, Nox3, Twsg1, Myo6, Grid1, Klhl18, Bsn, Col4a2, Syne4, Sobp, Cbl, Emsy,
Rara, Ripor2, Pax2, Ceacam16, Lama2, Six1, Emx2, Rpgrip1l, Hpn, Arb2a, Ptprq, Eps8l2, Gsdma3, Kmt2a, Kras, Esr2, Atoh1, Zeb1, Hes5, Sh3pxd2b, Pigq, Triobp, Ankrd6, Ucn, Eya1,
Shank3, Synj2, Tcof1, Tyrp1, Insc, Lrba, Rala, Slc12a6, Ush1c, Tmem63b, Bloc1s3, Efnb2, Otx1, Fgfr1, Fuz, S1pr2, Tfap2a, Dvl3, Plscr5, Brd2, Tbx20, Hspg2, Ache, Tmtc4, Pdzd7,
Pou4f3, Tulp4, Dlx5, Mpv17, Scube3, Gbx2, Tpo, Hmgxb3, Thra, Cys1, Zfp385c, Osbpl2, Tmie, Slc25a1, Sox9, Spry2, Mkks, Efnb1, Ush2a, Fbxo11, Sox2, Myo3a, Atp8b1, Hoxb2, Aldh1a2,
Pax9, Ppip5k2, Ptpn11, Barhl1, Fscn2, Mctp1, Col4a3, Ercc8, Lrp6, Fbln1, Pgap1, Slc44a2, Apaf1, Rdx, Col9a2, Actn4, Mc1r, Ush1g, Slc7a8, Ocm, Bcl2, Eya4, Gja1, Rnd3, Bbs4,
Cib2, Cyba, E2f4, Adcy9, Pou3f3, Flg, Osr2, Rps19, Otog, Prkra, Col11a1, Foxp2, Dlx1, Chrd, Kcnj11, Otx2, Adamts3, Nsun2, Krt2, Jak1, Fgf3, Tnfrsf11b, Slc4a11, Pax3, Chuk,
Gata3, Ercc1, Cldn9, Lyst, Cacna1d, Kmt2d, Tmc1, Egfr, Gdf6, Hgf, Cdh23, Prps1, Grb2, Lrrn1, Col11a2, Pknox2, Lama5, Elmod3, Mafb, Polg, Mir96, Elmod1, Fbn2, Igf1r, Htt,
Gas2, Fign, Myo5a, Ovol2, Col9a1, Prickle1, Atp6v1b1, Gna11, Memo1, Lrig3, Bloc1s6, Acan, Bmp5, Isl1, Polb, Ntrk3, Grxcr1, Csnk2a1, Pitx1, Lrp2, Rps20, Loxhd1, Slc1a3, Csk, Chd7,
Polh, Sun1, Hoxa2, Ptk7, Pcnp, Plau, Cachd1, Rpl27a, Sall4, Sh3pxd2a, Gt(ROSA)26Sor, Nfkb1, Nkx3-2, Hapln1, Clrn1, Anp32b, Wdpcp, Srrm4, Wfs1, Msx1, Marveld2, Bmp4, Wnt5a, Ap1g1, Edn1,
Eif3c, Map3k1, Smg9, Hesx1, Fgf10, Mif, Slc26a4, Gas2l2, Atg5, Cib3, Pax6, Mitf, Gpsm2, Tbx10, Bmp7, Atf2, Frem2, Noxo1, Acd, Slc12a7, Myo3b, Ap3d1, Wdr19, Slc4a7, Nptn,
Kif1b, Itga8, Oca2, Cdo1, Tspan12, Cc2d2a, Mcoln3, Hmga2, Pls1, P2rx2, Scarb2, Otof, Ntn1, Crkl, Otoa, Hmx2, Slc26a5, Slitrk6, Smpx, Actb, Mecom, Duox2, Msrb3, Nr4a3, Fat4,
Kcne1, Wbp2, Tcf15, Fgf9, Fzd4, Morc2a, Ildr1, Grxcr2, Slc25a13, Nxn, Tbx1, Atp2b2, Ift88, Twist2, Kit, Sec24b, Dlx2, Folr1, Ntrk2, Thrb, Il2rb, Gfi1, Cldn11, Pstpip2, Hps4,
Tshz1, Ednra, Hes1, Hps6, Ids, Sfn, Kitl, Col1a1, Jag1, Hic1, Nfix, Kcnj10, Hps5, Tyr, Dusp6, Fgf20, Pjvk, Chrna9, Scrib, Notch1, Rdh10, Igf1, Gpx1, Atp6v0a4, Uqcc3
